microRNA: hsa-miR-5196-3p
Species: Homo sapiens
Database: DIANA-TarBase v9

Targets supported by PAR-CLIP (16):
AKIRIN2, DAP3, KIF4B, GPCPD1, MTMR4, ZNF148, IQGAP1, NXPE3, POGZ, TGIF1, BAMBI, PPP1CC, KCNJ13, CBLL1, STK38L, RAB14
